# STAT3-19796622

Organism: Mus musculus
Source: Enrichr library ESCAPE
Set type: gene sets from embryonic stem cell studies: binding targets, perturbation responses, interactions and screen hits
Resource: http://www.maayanlab.net/ESCAPE/

Up-regulated or higher (166):
1700048O20Rik, 1700109G15Rik, 1810053B23Rik, 2210016H18Rik, 2310065F04Rik, 2410004I01Rik, 4930432N10Rik, 4930452G13Rik, 4930506C21Rik, 4930542C21Rik, 4930597O21Rik, 4933432G23Rik, 5730414N17Rik, 8430423G03Rik, A130038J17Rik, A430048G15Rik, A630010A05Rik, Acox2, Acta1, Adh4, Adh6a, Afp, AI747448, Alppl2, Angpt1,
Anxa3, Apof, Art4, B230323A14Rik, B230362B09Rik, BC043934, BC049352, Boc, C330026H20Rik, C77484, C87499, Casr, Ccdc110, Ccdc148, Ccer2, Cdh20, Ceacam5, Cfap61, Cfh, Ch25h, Chmp4b, Ciita, Ct45a, Cubn, Cxcl10,
Cyp24a1, Cyp4f14, Cypt12, D8Ertd294e, Dbhos, Dclk1, Defb42, Defb50, Dgki, Dlx1as, Dmrt2, Dnaaf1, Dusp10, Dyrk4, Entrep1, Fam217a, Fat3, Foxa2, Gm5134, GM6250, Gstt4, H3c13, Hbb-bh1, Hc, Herc6,
Hgd, Hkdc1, Ighv7-3, Igkv4-86, Il24, Il7r, Iqcf5, Itpr3os, Kcnh5, Kctd16, Klb, Klk1b8, KRTAP16-6, Lcp2, Lgals2, Lipf, LOC432488, Loxl4, Lrfn2, Magea9, Mbl2, Mid2, Muc4, Mx2, Nos1ap,
Nppb, Nr2e3, Nrg1, Nrp2, Nwd1, Nxph1, Obox6, Or14c43, Or1j13, Or3a10, Or4m1, Or4p8, Or56b1b, Or6c76b, Otor, Pbp2, Pdzk1ip1, Pgr15l, Pitx1, Pou6f1, Prdm6, Prss23, Prss38, Ptafr, Qrfpr,
Rbm41, Rdh8, Rgs8, Ribc2, S100a5, Scgn, Scn5a, Sgca, Sgpp2, Slc19a3, Slc25a34, Slc35g2, Slco2a1, Sprr4, Srgn, St6galnac5, Stmn4, Sult2a2, Syne1, Synpo2l, Sypl2, Tex18, Tfec, Th, Them5,
Themis, Tmed6, Tmem171, Tmem213, Tmprss11b, Tnfrsf22, Trim15, Ttll8, Vnn1, Wnt3a, Zfp109, Zfp353-ps, Zfp998, Zim1, Zim2, Zyg11a

Down-regulated or lower (237):
1700008H02Rik, 1700019M22Rik, 1700049E17Rik1, 1700110K17Rik, 2810455O05Rik, 2900026A02Rik, 4833419F23Rik, 4930444P10Rik, 4930453H23Rik, 4930578G10Rik, 4930578N18Rik, 5031434O11Rik, 5730424H11Rik, 6230400D17Rik, 9530019H20Rik, A330049N07Rik, A730061H03Rik, A730075L09Rik, A930025A13Rik, AB041806, Acss3, Adad1, Adamts18, Adamtsl1, Adgrg4,
Adrb1, Agbl2, Airn, Akr1cl, Alox8, Amelx, Ankrd22, Ano1, Anxa10, Apoc4, Apol7e, Arsb, Asb7, Atp8b5, BC006965, BC016579, BC017612, BC053393, BC106175, Bcl2a1c, Btn2a2, C1ql2, C1ra, C230012O17Rik, C77614,
Cabyr, Calcb, Caln1, Caskin1, Ccdc154, Ccdc89, Ccnb2-ps, Cd8b1, Cdh9, Cdkn2a, Celrr, Ces5a, Chtf8, Cldn34b4, Clec12a, Clec2l, Clvs2, Cntn5, Col4a6, Cpeb3, Crispld1, Cstdc4, Cutal, Cux2, Ahrr,
Cyp2b9, Cyp2c29, Cyp2j5, Cyp2r1, Cyp3a41b, D2Ertd168e, D430041D05Rik, D530014G21Rik, D730003K21Rik, D730045A05Rik, DBPHT1, Dct, Defb13, Disp2, Dmrta1, Dnajb12, Dpy19l1, Drd4, Dsc2, E130201H02Rik, E330010L02Rik, E330016L19Rik, E330034G19Rik, Ebf2, Elf5,
Eomes, Ephb1, Erg, Ermn, F830104G03Rik, Fam181a, Fam50b, Far2, Fbxl21, Fgf22, Fgl2, Frmd4b, Gabrd, Gabrg1, Gabrr3, Galntl5, Gdpd2, Ghrl, Gja3, Gm12866, GM1592, Gm1604a, GM257, Gm5409, Gm6521,
Gm6999, Gm839, Gm904, Gm9837, Gprasp3, Gprin1, Grm5, Gucy1a1, Hoxb8, Hoxc12, Hsbp1l1, Hsd17b2, Ighv3-5, Igsf23, Irgm2, Jcad, Kcnj9, Kcnt1, Kctd19, Kdm4d, Krt9, Leat1, Lhx5, LOC433944, LOC676070,
Lrrc18, Lsm14b, Lta, Gckr, Mat1a, Mbnl3, Mboat4, Med28, Mmp16, Mpst, Nalf1, Nlrp14, Nrp1, Ntm, Or10al3, Or1n2, Or2r3, Or2t45, Or5p79, Or6c217, Or8b57, Orly, Pak5, Pcdha4, Pde5a,
Pigt, Piwil1, Pnliprp2, Pnma8b, Pogk, Pou3f2, Ppp1r1b, Pramel4, Psca, Psmb11, Raly, Rasd1, Rassf5, Rbm46, Rfpl4, Rfx3, Rfx8, Rit2, Rps19-ps13, Samsn1, Scml4, Shisal1, Slc15a2, Slc1a1, Slc22a15,
Slc68a2, Slc6a5, Slitrk3, Speer9-ps1, Spty2d1, Sstr2, Ssxb1, Stk32c, Sult1b1, Sult1c2, Syndig1l, Tac4, Tatdn2, Tbc1d9b, Tcf21, Tead1, Tfap2d, Thrb, Tmem217, Tmem45b, Tshb, Ucp1, Ugt1a5, Ugt2b38, Upk3a,
Upk3b, Usp9y, Uts2, Vmn1r212, Vmn2r26, Vmn2r57, Vstm2b, Zc3h6, Zfp318, Zfp520-ps, Zic2, Zic4

Study: PMID:19796622
